Organism: Mus musculus
Source: DIANA-TarBase v9

Targets supported by HITS-CLIP (16):
A130010J15Rik, Aatf, Akap11, Arc, Atf6, Bcl9l, Hspa9, Ifi47, Mosmo, Nsd3, Rbbp6, Rnf220, Rpl4, Scp2, Snx30, Stk40

Targets supported by HITS-CLIP, Microarrays (2):
- Ifrd2 (interferon-related developmental regulator 2)
- Syngr2 (synaptogyrin 2)

Targets supported by Microarrays (632):
Mier3, Pde6d, Dram1, Glce, Cenpl, Adamtsl3, Ska3, Cdc25c, Rnf141, Piga, Stau2, Galnt7, Epn1, Foxm1, St6gal1, Ube2s, Itpripl2, Noct, Nfib, Vgll4, Erlin2, Map2k3, Phf6, Angptl2, Pop4,
Ptprj, Hmgcs1, Oaz2, Tmed1, Larp1b, Eva1a, Odc1, Xrcc2, Pfkfb3, Matcap1, Tmem198b, Lims1, Dot1l, H2ac4, Cpox, Kcnmb1, Rap1gds1, Myd88, Cbr2, Spock2, Cep41, Slc16a1, Usp48, Tlcd4, Cntrl,
Kbtbd2, Arhgap1, Mcpt8, Stard4, Atp8b1, Zdhhc16, Ddx23, Cdkn2c, Porcn, Ticrr, Rad54l, Cenpi, Ro60, Gosr1, Clock, Lamc1, Ctdspl2, Ssh2, Ing3, Mif4gd, Nuf2, Cdc25b, Troap, Frrs1, Tcp11l1,
Csrp2, Rps6ka3, Zfp787, Macroh2a1, Ammecr1, Ccdc167, Heg1, Epha3, Prps1, Slc12a7, Nsdhl, Bcl9, Atad2, Pfn2, Mfsd2a, Suclg2, Srebf2, Dact1, Syt12, Fndc3a, Smim7, Slc25a10, Zdhhc2, Cenpu, Bub1b,
Slc6a6, Pkmyt1, Plcb4, Pon2, Dpagt1, Anp32e, Card19, Bub1, Lmbrd2, Ltap1, Msmo1, Mtmr10, Adipor2, Maf, Cdca2, Scarb1, Dennd1b, Lrch2, H2bc1, Rngtt, Arhgap12, Slc39a1, Plekhb2, Cstf2, Als2,
Lin9, Slc43a3, Prdx3, Sgo1, Rell1, Tmod3, Atg5, Atg4a, Prim1, Tipin, Coa5, Fbxl7, Mpi, Usp44, Ctsw, Tnrc6c, Iqgap3, Fbxo5, Trak2, Zranb3, Hunk, Snx12, Mcrs1, Cenpm, Rasa3,
Lhx9, Slc1a3, Atp10a, Suco, Slc16a3, Stat3, Nsl1, Atp5mj, Cdca5, Socs4, Kctd9, Mfap3l, Jcad, Pcif1, Ugcg, Cep15, Chaf1b, Ube2g2, Pgf, Arpin, Pus7l, Gmfb, Dhcr24, Add3, Yes1,
Mapk11, Nr1d2, Fzd6, Adissp, Ccnd1, G3bp2, Ptn, Opa3, Fgd3, Glipr1, Lrr1, Zfp148, Plk4, Wrn, Cdc45, Dennd6a, Frk, Sc5d, Pter, Kirrel3, Lmnb1, Pbk, Racgap1, Washc4, Plekhg4,
Grk6, Synpo, Lrrc8c, Brox, Paqr4, Nemp1, Rp2, Cyp51, Pif1, Gatm, Dscc1, Tapt1, Hipk3, Vma21, Picalm, Acap2, Ark2n, Bcl2, Spcs3, Xiap, Ppp2r2d, Dpf2, Mrs2, Jmy, Acsl1,
Wdr54, Pclaf, Cbfb, Lpcat1, Timp3, Prkci, Gabpb2, Ust, Mxd3, Rheb, Smug1, Ccdc14, Ddah1, Prpf4, Coro6, Chek1, Sh3bp5, Opn3, Thsd4, Sptlc2, Wee1, Lancl2, Bdh1, Actl6a, Rad9a,
Dcun1d5, Ywhah, Kat2b, Aph1b, Tpgs2, Ccn4, Podnl1, H1f3, Rnf157, Rgl2, Ankrd52, Bltp2, Ttc32, Sdcbp, Arrb2, Prkg2, Dcun1d4, Dut, Tagln, Pcnp, Sh3bgrl2, Pemt, Stambp, Bend3, Tmx1,
Nxpe3, Casp2, Kpna1, Scn5a, Hoxa9, Snx13, Tarbp1, Bloc1s2, Utp6, Ski, Incenp, E2f6, Col12a1, Gnl3l, Focad, Neto2, Ercc6l, Akip1, Nfatc2ip, Srp68, Ifitm1, Hells, P3h2, Fubp3, Arrb1,
Elk4, Hebp2, Kat6a, Ergic2, Hjv, Elp4, Helb, Prkca, Slc7a2, Nuak1, Rab39b, Ppp6r2, Kif20b, Akt3, Meis1, Tomm40, Zfp763, Bmpr2, Esrra, Map2k7, Ago1, Adam10, Ogfod3, Rfwd3, Cbx5,
Got1, Prrx2, Naf1, Ube3b, Erg28, Homer1, Lmcd1, Rock1, Nrbp2, Oxr1, Apln, Etnk1, L3mbtl2, Srd5a1, Pdik1l, Fkbp5, Clcn5, Prkx, Stk38l, Sec62, Pde8a, Cmtm3, Tm9sf1, Fgl2, AW554918,
Erfe, Clcn4, Brip1, Tspan7, Sec22c, Gas2l3, Tmem45a, Mastl, Arpc1a, Rbl1, Nup58, Mcm3, Cyp39a1, Gpr155, Esyt2, Ubp1, Tube1, Ncapd3, Aunip, Alg6, H1f0, Ska1, Pla1a, Mboat1, Ncapg2,
Emp2, Tjp2, H1f2, Sae1, Qtman, Gabarapl1, Birc5, Spata13, Arhgap10, Itga11, Dpysl3, Gxylt1, Prkar2a, Serpinh1, Tfrc, Suv39h2, Sil1, Cpq, Kif26b, Fen1, Kntc1, Atp6v1g1, Dbf4, Ago3, Herc6,
Nup107, Polq, Ccne1, Fanci, Cdca7l, Ssx2ip, Cldn12, Clspn, Nek2, Mms22l, Mapre2, Selenot, Nrm, Lmtk2, Dpy19l1, Fmod, Cdc42ep3, Golm2, Brca1, Dffa, Plscr2, Ca12, St6galnac6, Cnot9, Jph1,
Bmp2k, Cemip2, Ints3, Naa60, Spred1, Dynlt3, Hrob, Gja5, Pik3cb, Gzme, Cnn1, Ttl, Zfp367, Stard3nl, Slc2a3, Cenpn, E2f7, Dsel, Cdk2, Aida, Pxdc1, Myb, Melk, Pmm1, Casq2,
Hdac4, Tpst1, Tmem263, Zfp512, Lin7c, Mid2, Hace1, Pknox1, Tmem135, Mrpl55, Pank3, Farp1, Arhgef26, Cers2, Diaph1, Sdc3, Nr2c2, Fndc1, Lamp2, Lrrc58, Kif22, Tmpo, Pask, Nceh1, Cnnm4,
Ppargc1b, Ccnf, Stil, Phlpp2, Slc20a1, Tram1, H1f1, Dctn1, Lrrc42, Mcam, Mylip, Nrep, Prr5l, Pcdh19, Ahcyl1, Slc30a4, Gxylt2, Itpripl1, Espl1, Psd3, Cnot6, Rem2, Esco2, Gpc6, Lrrc8b,
Mindy3, Rbbp7, Zcchc14, Edil3, Hes6, Fam53a, Fbxo48, Msn, E2f8, Sema3a, 2810408A11Rik, Gdf11, Vrk3, Hmgb3, Diaph3, Fhl1, Calu, Plekha3, Creb1, Herc3, Mtmr6, Mapk1ip1l, Ttpal, Pimreg, Galnt4,
Nup43, Tk1, Syn1, Trip13, Cdkn2d, Sertad2, Pgm2, Tpm4, Fhod3, Fam111a, Sdc4, Nab1, Slco3a1, Sgk3, Skp2, Lig1, Lgr4, H1f5, Dcp2, Pmvk, Xpo4, Ncaph, Cacnb3, Sass6, Rtkn2,
Wwp1, Ptprm, Siah1b, Cdca3, Ubac2, Rad51ap1, Fut9, Six4, Sinhcaf, Coq10b, Lnpk, Mcm5, Ccdc163, Hmgcr, Idi1, Dhfr, Pole, Wdr46, Klhl20, Prdm4, Ap1s2, Neil3, Thbs2, Nusap1, Acad8,
Megf10, Gltp, Lfng, Cdc6, Zc3h12b, Arhgap11a, Nt5c3, Slc40a1, Snx11, Gmds, Ndufaf4, Man1a2, Tmcc1, Mtmr11, Rad54b, Eif4e3, Smim3, Dpp9, Tbc1d31, Cdip1, Lcor, Tinf2, Lrp8, Abcb7, Syt11,
Vbp1, Uhrf1, Ndc1, Ift80, Fancl, Atp13a3, Pofut1, Mgat3, Pbdc1, Alg10, Dnase1l1, Ddx11, Ebp, Plcb1, Naa50, Psip1, Arl15, Med19, Hpdl, Cdk19, Actg2, Fads1, Slc6a15, Strn, H2ac8,
Spcs2, Trabd2b, Kat2a, Tcf19, Mgat1, Slc35e1, Tnfsf15

Targets supported by qCLASH (6):
- Dhx15 (DEAH-box helicase 15)
- Acot4 (acyl-CoA thioesterase 4)
- H4c16 (H4 histone 16)
- Tmem245 (transmembrane protein 245)
- Tmem38b (transmembrane protein 38B)
- Grk1 (G protein-coupled receptor kinase 1)

microRNA: mmu-miR-365-3p
